Organism: Homo sapiens
Source: miEAA, HMDD precursor

microRNAs (16):
hsa-mir-17 hsa-mir-122 hsa-mir-146b hsa-mir-19a hsa-mir-200a hsa-mir-18a hsa-mir-92a-1 hsa-mir-10b hsa-mir-146a hsa-mir-483 hsa-mir-20a hsa-mir-205 hsa-mir-144 hsa-mir-19b-1 hsa-mir-99a hsa-mir-375

microRNA set: Carcinoma, Thyroid, Anaplastic
